Structure: endocardial cushion
Species: Danio rerio
Database: Alliance of Genome Resources curated wild-type expression
Description: Swellings of tissue present between the endocardial and myocardial cell layers that will give rise to the interstitial cells of the cardiac valves.
Identifier: ZFA:0001317
Synonyms: endocardial cushions
Parent terms: is a anatomical entity; is a portion of tissue; part of endocardium
Aspect: zebrafish anatomy

Genes expressed here (4):
- egr1 (early growth response 1): (Larval:Protruding-mouth, RNA in situ) PMID:23748970
- has2 (hyaluronan synthase 2): (Hatching:Long-pec, RNA in situ) PMID:29400650; (Hatching:Pec-fin, RNA in situ) PMID:29400650; 2 more
- mir23a-1 (microRNA 23a-1): (Larval:Protruding-mouth, RNA in situ) PMID:21778427
- spp1 (secreted phosphoprotein 1): (Larval:Protruding-mouth, RNA in situ) PMID:22814753
